Organism: Homo sapiens
Source: Enrichr library Rummagene transcription factors
Set type: gene sets mined from supplementary tables of open-access papers
Resource: https://rummagene.com/

Genes (35):
ASAP2, CABS1, CACNA1A, CALCA, CCDC42, CDC37L1, CLCA1, CLEC4C, DHX36, EAF2, EEF1D, ELOA, FGF22, GOLGB1, GPR12, GPR155, GPR31, HSPB8, KCNH1, MARF1, MLXIPL, MS4A2, MXD4, NAP1L3, PADI1,
PIP4K2B, PLXNC1, POLG, POLR2B, PRICKLE1, SDC4, TSC22D1, TSPOAP1, TXNDC15, VCF1

Set: PMC3470785-NIHMS377161-supplement-3.pdf-540-PROX1 PROX1
Study: PMC3470785
